Organism: Homo sapiens
Source: ChEA3 tissue library, prostate
Content: genes co-expressed with the factor in samples of this tissue

Co-expressed genes (300):
INO80C, SMAD2, ZNF445, SLC35E3, ZBTB25, RPS6KA5, CHST12, BCAS3, ZNF333, TTC7B, ZNF506, ACOT11, PLEKHA5, FAM241A, VPS53, WTIP, BPTF, C2CD3, RPAP2, LRCH3, NOPCHAP1, RP11-10O17.1, TCAF2, MTO1, CCDC122,
PEAK1, RBM28, NIBAN3, KLRD1, CRYBB2P1, POLR2J3, ZNF549, KANSL1, KIAA1328, ZNF382, TNRC6B, SFT2D2, WHAMMP3, HLA-DQA1, HELB, ZNF483, HINFP, MORC4, KYNU, IRGQ, C4orf36, FBXL20, ORC4, FGF13, C15orf40,
PCDHA4, NRDE2, ZNF8, ATXN3, MIPOL1, KIR3DX1, LRRC57, FRK, CEP112, ZNF891, MBD5, ZNF431, AP4S1, ZNF793, CACNA1A, OLA1P3, RILPL2, WDPCP, ATP9B, GTF2IRD2, YLPM1, REV3L, ZNF493, DPY19L2P2, TCTN1,
ZNF562, C12orf76, ZC3H11D, TAF8, TMEM45A, ALG11, CCDC125, ZNF26, PAAF1, CFLAR, KPNA5, CDKL5, FAM228B, OPHN1, NEDD4, ARL17B, ZNF471, EXOSC6, RILPL1, TEX9, ZNF519, GOSR1, ASB3, AL023806.1, GPALPP1,
ZNF611, ERVW-1, PIGL, GSG1, FSIP2, TSPAN10, HERC2P8, INTU, ZNF37BP, CSPG4P12, ZNF850, SLC27A5, SLC60A2, ASTN2, MTRFR, CYB5R4, SULT1B1, MCF2L2, ADAMTSL3, AC073333.1, TOGARAM2, SLFN12L, HYKK, RAD51D, HERC2P5,
RP11-308D16.2, REL, ABCA6, FAM221A, ABCA9, METTL21A, RP11-307A17.2, MAPKAPK5, HYPK, ZNF814, FAM227A, CATSPER2, ATM, GADL1, CA5A, ABCC9, PEX26, AGO3, MYO9A, TBCK, CFAP54, AP1M1, LA16C-431H6.6, ATF7IP, CYB5R5,
ATXN2, ZNF557, ZNF440, RABGAP1L, RP11-153M7.3, ZNF70, ZNF280D, RP11-455G16.1, TMEM212, ZNF264, C4BPB, HOOK3, ZNF665, ZNF426, HIF3A, PARP15, ZNF713, B4GALNT2, RP11-124L9.2, ODF2L, ZFP14, ANKRD36, C5AR2, FCAR, SMG1P1,
ARL10, UBAP1L, CLN5, ZSCAN30, STARD9, BAZ2B, SLC14A2, METTL8, MAGI2, ZNF383, EFHC1, APOL4, ZNF347, TSSC2, ACSF3, TPH2, STK33, BLOC1S6, SETBP1, KLHL6, AL136097.1, CDH8, ABRAXAS1, SAG, SSTR2,
ZC3H14, SHISA9, CHD9, ASPA, POU5F2, ITK, CATSPERG, ZNF554, CCDC30, CNKSR3, DRC8, USP49, KCNE4, ZNF670-ZNF695, C8orf34, MYORG, NPIPB4, CCDC90B, LCLAT1, KLHL33, MPV17L, GABPB2, GYG2P1, RP5-1000K24.2, SNX29,
MDM4, UGGT2, MGAT4C, SLC7A14, DDHD1, PCSK7, TBC1D8B, SHC4, P2RX5-TAX1BP3, HERC2P9, ATP6V0A2, ARID1B, HERC1, KLF8, AKR1B15, RSKR, TMEM106A, KMT2A, RP11-9J18.1, ZBTB8B, CACNG8, LINC02210, GSTO2, TLCD2, SBF2,
ZNF37A, OPA3, SCAND2P, SHPRH, HCAR1, CPLANE1, ZNF774, ZNF470, TRIM72, ALMS1, RP11-111M22.2, ALPK1, KIAA2012, GALR1, UNC80, ATP10B, CAPS2, IKZF3, NBPF9, LRMDA, MED9, SPDYE16, EYS, SMG1P7, TRMT9B,
LINC02898, ANKLE1, SPATA6L, AMN1, ADAM32, CYSLTR1, HTN1, ZSCAN5A, ENOSF1, KCNV1, PPP5D1P, SSBP2, TMEM67, KCNJ5, HHLA1, AC004813.1, PDE6A, TMEM182, GOLGA8R, HSD17B2, LRRC37A3, CARD8, CTD-2554C21.2, SLC24A4, HLA-L

Transcription factor: KAT7 (lysine acetyltransferase 7)
